single-species biofilm formation in or on host organism
Candida tropicalis MYA-3404, Gene Ontology annotations

A process in which microorganisms of the same species attach to and grow in or on a host species, and produce extracellular polymers that facilitate attachment and matrix formation, resulting in a change in the microorganisms' growth rate and gene transcription. The host is defined as the larger of the organisms involved in a symbiotic interaction.

Identifier: GO:0044407
Parent terms: is a single-species biofilm formation; is a adhesion of symbiont to host
Child terms with annotated genes: cell adhesion involved in single-species biofilm formation in or on host organism (1)
Aspect: biological process
Evidence codes: IEA electronic annotation

Genes annotated directly: acts upstream of or within, IEA (10):
ACE2, ADH1, BCR1, BGL2, CTRG_02074, PHR1, SMI1, SNF5, SUN41, XOG1

Further genes annotated to more specific terms (1):
- CTRG_00478 (uncharacterized protein)
